prostacyclin receptor activity
Sus scrofa, Gene Ontology annotations

Combining with prostacyclin (PGI(2)) to initiate a change in cell activity.

Identifier: GO:0016501
Synonyms: PGI(2) receptor activity; prostaglandin I receptor activity
Parent terms: is a prostaglandin receptor activity
Aspect: molecular function
Evidence codes: IBA biological aspect of ancestor

Genes annotated directly (1):
- PTGIR (prostaglandin I2 receptor): enables, IBA
